Organism: Homo sapiens
Source: Harmonizome dataset ESCAPE Omics Signatures of Genes and Proteins for Stem Cells
Set type: PubMedID
Association: gene-PubMedID associations by PubMedID of publication reporting gene signature
Measurement: association by data aggregation

Positive association (684):
AARD, ABAT, ABCA1, ABCA13, ABCA3, ABCA6, ABCB1, ABCB11, ABHD15, ABLIM2, ABO, ABTB3, ACCSL, ACOD1, ACSS2, ACTA1, ACTA2, ACTG2, ACTL10, ADAM20, ADAP1, ADCY4, ADGRD1, ADIPOQ, AFAP1,
AFAP1L1, AFAP1L2, AGO4, AGXT, AHNAK, AK7, AKR1C3, AMPD3, ANKRD2, ANKRD33B, ANO1, ANXA3, AP3B2, AP3M2, APOBEC2, APOE, APOL2, AQP3, ARHGAP18, ARHGAP42, ARHGEF10L, ARMC2, ART5, ASGR2, ASPA,
ATF5, ATOH7, ATP1A4, AURKC, AVPI1, B3GALNT1, B3GNT3, BAALC, BAAT, BACE2, BACH2, BAIAP3, BHLHE40, BHMT, BHMT2, BMAL1, BMPER, BST1, BTN1A1, C10orf53, C16orf89, C17orf67, C1QTNF9, C2CD2L, CA5A,
CABP4, CACNA2D2, CAGE1, CALCOCO2, CALHM5, CALML4, CAMK1D, CAMK2N1, CAPN3, CAPNS1, CARD10, CARD11, CASQ1, CASQ2, CASR, CATSPERZ, CCDC154, CCDC171, CCDC184, CCDC3, CCL20, CCND3, CD37, CDC42EP1, CDH17,
CDHR5, CDRT4, CDX2, CDYL2, CEACAM1, CEACAM20, CEBPA, CERS6, CFAP100, CFAP161, CFAP91, CHCT1, CHI3L1, CHL1, CHRNA1, CHST5, CIB4, CIDEC, CILP2, CIMAP2, CITED1, CITED4, CLCA4, CLCN2, CLEC2L,
CLPS, CMBL, CNTFR, COBL, COL13A1, COL17A1, COL4A1, CPEB1, CPT1A, CPVL, CRB2, CRCT1, CRHBP, CRISP1, CRYAA, CRYBA4, CRYGC, CRYGD, CSPG5, CST9, CSTA, CTNNAL1, CUBN, CWH43, CXCL10,
CXCL11, CYP1B1, CYP2B6, CYP4F12, DAPK2, DIPK1C, DIXDC1, DKK1, DKKL1, DLEU7, DMRT1, DNAH17, DNAH6, DNAI7, DNAJB13, DOCK10, DPP4, DPYSL4, DRAM1, DRP2, DSG1, DUSP13B, DYNC1I1, E2F2, EBF1,
EBF4, EDN1, EDN2, EFCAB14, EFNB1, EGFL6, EMP1, EMX2, ERC2, ERG, ESAM, ESX1, ETNK1, EVA1A, EXOC3L4, EXPH5, EYA1, F2R, F8, FABP12, FABP3, FAM161A, FAM221B, FANCD2OS, FBP1,
FBXL21P, FBXO27, FBXO43, FFAR2, FGF1, FGF22, FHOD1, FLRT3, FLVCR2, FOLR1, FOLR2, FOXA2, FOXC1, FOXF2, FOXQ1, FRAT1, FUT4, FXYD1, FXYD4, GABARAPL2, GAS7, GATA2, GATA3, GATA4, GATA6,
GCM2, GCNT3, GDF15, GIPC2, GJB1, GJB3, GJB5, GLI2, GLIPR2, GLIS2, GNA14, GNG13, GP5, GPAT3, GPM6B, GPR171, GPR20, GPR83, GPRC5A, GRID2, GSAP, GSG1, GSX1, GYS2, GZMH,
HAL, HEBP1, HEG1, HHAT, HHIP, HID1, HKDC1, HLX, HORMAD1, HOXA1, HOXA10, HOXA3, HOXA4, HOXA5, HOXA7, HOXA9, HOXB1, HOXB13, HOXB2, HOXB8, HOXD9, HPX, HS3ST3B1, HSPB1, HSPB3,
HSPB8, HTRA1, IGF2-AS, IGLL1, IGSF21, IKBKE, IL33, IL34, INHBB, INSYN1, IRAK3, IRAK4, IRF5, ISLR2, ITGA9, ITGB4, ITLN1, JAM2, KANK4, KCNAB2, KCNG4, KCNH1, KCNK4, KCNMB2, KCTD1,
KCTD19, KDELR3, KDR, KHSRP, KIAA0513, KIRREL1, KIT, KLB, KLF4, KLHDC7A, KLHL35, KLK15, KPNA7, KRT23, KRT6A, KYAT3, LAMA1, LAP3, LAPTM5, LATS2, LCE3B, LDLRAD4, LGALS1, LGALS2, LGALS4,
LHX2, LHX9, LIM2, LIMS2, LIX1, LIX1L, LONRF2, LOXL4, LPAR3, LRFN2, LRRC15, LRRC24, LRRN2, LRRN4CL, MAML2, MAN1C1, MANBA, MAPT, MARVELD1, MCC, MDGA1, MEIS2, MELTF, MEOX1, MEP1B,
MESP1, MFGE8, MFSD12, MGAT3, MMD, MME, MMP12, MMP9, MMRN2, MNX1, MOB3C, MOBP, MORC4, MORN3, MORN5, MPP4, MRAS, MRGPRF, MSC, MSH4, MSLN, MST1R, MT4, MYL11, MYLIP,
MYO18A, MYO1F, MYO1G, MYOM1, MYOM2, MYOT, MYPN, NAALAD2, NANOS3, NCAM1, NCKAP1L, NCKAP5, NCOA7, NEDD9, NEK6, NGFR, NHERF4, NID1, NKAIN4, NKX6-3, NLRC3, NLRC4, NLRP5, NLRX1, NNMT,
NOTUM, NPPB, NT5E, NTM, NTN1, NUAK1, NUP62CL, NXPH3, OAS1, OAS2, OBSL1, OCM, ODAD4, OLIG3, OPRL1, OPTN, OR13G1, OR1N2, OR4C13, OR4M1, OR56B1, PABPN1L, PARM1, PARVB, PCDH19,
PCOLCE, PCP4L1, PDE10A, PDE1A, PDE2A, PDGFA, PDGFRA, PDGFRL, PDHX, PDZD2, PEG10, PGAM2, PHF11, PHF19, PIRT, PIWIL2, PIWIL4, PKLR, PKNOX2, PLA2G12B, PLAUR, PLB1, PLEKHA2, PLET1, PLIN2,
PLK3, PLTP, PMP22, PNLIP, PPBP, PPP1R14D, PPP1R18, PPP1R9A, PPP1R9B, PPP2R2C, PPP2R5A, PPP3CC, PRDM6, PRKCH, PRPH, PRRT4, PRSS42P, PRSS46P, PRTG, PTCRA, PTGDR, PTGES, PTGFRN, PTGS1, PTH1R,
PTPRB, PTPRCAP, PYROXD2, PYY, RAB11FIP5, RAB37, RAB9B, RAPGEF3, RASD1, RASGRP2, RASSF10, RBMS1, RBP1, RFLNA, RFX4, RGN, RGS8, RHOBTB1, RIN3, RLBP1, RNF128, RNF185, ROBO4, RPL10L, RYR2,
RYR3, S100A13, S100A5, SAA2, SALL3, SAMD9L, SASH3, SATB2, SCG5, SCN3A, SCNN1G, SCRG1, SCT, SCX, SDCBP2, SELENBP1, SERPINA1, SERPINF1, SERPINH1, SFMBT2, SGCG, SGMS2, SGPP2, SH2D3C, SH3TC1,
SH3TC2, SHE, SHOC2, SHPK, SIK1, SIX2, SKOR1, SLAMF9, SLC15A1, SLC16A4, SLC16A5, SLC16A9, SLC18A1, SLC18B1, SLC22A15, SLC22A20P, SLC23A3, SLC25A20, SLC25A21, SLC25A4, SLC29A1, SLC30A2, SLC35F4, SLC35G2, SLC38A4,
SLC38A5, SLC39A4, SLC47A1, SLC51A, SLC52A3, SLC5A1, SLC5A5, SLC6A1, SLC7A9, SMAD6, SNAI3, SNORA62, SORCS2, SOX1, SOX17, SOX18, SOX6, SOX7, SP5, SPATA22, SPATS1, SPEM1, SPOCK3, SPP1, SPRED1,
SRGN, SRMS, SRXN1, ST3GAL1, ST6GALNAC2, ST8SIA1, STAMBPL1, STARD8, STEAP1, STEAP2, STEAP3, STMN3, STRA6, STRA8, STYXL1, SYNJ2, SYNPO2L, SYNPR, TAFA4, TAMALIN, TBC1D21, TBX3, TCHH, TEAD1, TEAD4,
TEKT2, TENM4, TESC, TEX14, TEX35, TFAP2C, TFCP2L1, TFEC, TFPI, TGFB2, TGFBI, THEMIS, THNSL2, THRSP, TIE1, TINAGL1, TIPE2, TLR5, TMEM179, TMEM252, TMEM253, TMEM45B, TMEM63C, TMEM92, TMPRSS12,
TMPRSS5, TMT1B, TNFRSF11B, TNFRSF17, TNFRSF25, TNNI3K, TNNT3, TP53RK, TPPP3, TPSG1, TRAF1, TREML1, TRIL, TRIML1, TRPM6, TRPS1, TSPAN1, TSPAN32, TTC9B, UBAP1L, UBASH3B, UBE2DNL, UBE2L6, UBE2U, UBTFL1,
UOX, URGCP, USP17L5, VAX1, VEGFA, VEGFC, VIM, VIT, VN1R4, VPREB1, VSTM5, VTCN1, VWA3B, VWA5B1, WFIKKN1, WNT3A, WNT4, WNT6, WNT7A, WNT9A, XAF1, XBP1, XPNPEP2, ZBTB10, ZBTB2,
ZC3H12A, ZC3HAV1L, ZEB1, ZEB2, ZFHX2, ZFPM1, ZNF516, ZNF780A, ZSCAN5B

Negative association (426):
AADAC, AADAT, ABCB5, ABCC12, ABCC8, ACOXL, ACP5, ADAM22, ADAMTS1, ADAMTS15, ADAMTS17, ADAMTS19, ADAMTS5, ADCYAP1R1, ADGRB3, ADH4, ADRA2A, AHR, AHRR, AIRIM, ALK, AP1M2, APLN, APP, ARRB1,
ASCL1, ASTN1, ASZ1, ATG10, ATP6V0A4, BATF, BCL11B, BCL2L14, BCL2L15, BCOR, BICDL2, BMPR1B, BNC1, BNIP3, BNIPL, BOLL, BRSK2, BTLA, C1QL3, C3orf62, C3orf80, C8orf34, C9orf50, CACNA1G, CACNB2,
CALCR, CALN1, CBLL1, CBLN2, CBLN4, CCDC110, CCKBR, CCN3, CD109, CD164L2, CD207, CDC50B, CDH11, CDH12, CDH19, CDH20, CEACAM19, CENPF, CFAP221, CFAP299, CFC1, CFTR, CHRM3, CIMAP3, CLDN1,
CLDN6, CLDN7, CLEC4G, CMAHP, CMTM1, CNKSR3, COCH, COL25A1, COL4A6, COL5A2, COL9A3, COLGALT2, COXFA4L2, CRB3, CRISPLD1, CTHRC1, CTXN3, CXCL12, CXCL13, CXCL5, CYP19A1, CYP24A1, CYP27B1, CYP3A7, CYP4A22,
CYP4F8, CYP4X1, CYTIP, CYYR1, DCST1, DCUN1D5, DENND2D, DICER1, DLL1, DLX5, DLX6, DNMT3B, DOCK7, DYRK4, EDNRA, EGR2, EGR4, FABP5, FABP7, FADS6, FAM13A, FAM169BP, FAM229A, FANCD2, FBXO32,
FGD2, FGF13, FGF21, FGF5, FGG, FIGLA, FLJ22184, FMN2, FOXD3, FRMD7, FST, FSTL5, FUT9, FYB2, FZD7, GABRA3, GABRA4, GADD45G, GAL3ST4, GALNT3, GARIN5B, GDF10, GIMAP7, GJB2, GJC3,
GLRX, GNAO1, GPRIN2, GPX2, GPX6, GRAMD1C, GREB1, GRIK4, GRP, GSTT2, GSTT4, GUCY1A1, GUCY1B1, HAS3, HDX, HECTD2, HERC5, HES5, HIGD1B, HIGD1C, HLF, HOXC11, HOXD1, HOXD11, HRC,
HRH3, HRNR, IGFBP5, IGSF1, IKZF2, IL10, IL36R, IRF7, IRS4, ITGB8, ITM2A, JPH4, KCNA1, KCNC2, KCNC4, KCNG3, KCNH6, KCNH8, KCNIP2, KCNJ3, KCNJ9, KCNK1, KCNQ1OT1, KCNQ3, KCTD16,
KDF1, KIF1A, KIF6, KNDC1, KRTAP4-3, KRTCAP3, LAD1, LAG3, LEF1, LILRB4, LNX1, LOC100130301, LRRC3B, LRRC75B, LRRC9, LRRN1, LTC4S, LY6G6D, LY6G6E, LY6H, LYPD2, MACC1, MAL2, MARVELD3, MBNL3,
MCF2, MCOLN3, MEOX2, MFAP3L, MGAT4C, MIAT, MINAR1, MMP16, MNDA, MOGAT1, MOGAT2, MOS, MPP3, MPZL3, MS4A14, MS4A2, MS4A7, MYB, MYBPC2, MYRFL, NBEAL1, NCMAP, NDRG2, NEB, NFATC4,
NFE2L3, NKX1-1, NPY, NTRK3, NXPH1, OCLN, OPRK1, OR1E2, OR1M1, OR2AG2, OR5B21, OR5M8, OR6B3, OTX2, OVOL1, P2RY1, PAK3, PARP8, PAX8, PCDH17, PCDH18, PCDH20, PCDHB11, PCP4, PDE5A,
PDHA2, PDLIM3, PDZRN3, PELI2, PKIB, PKMYT1, PLA2G4A, PLAAT1, PLAC8, PLCXD1, PLPPR4, PLXDC2, PLXNB1, POF1B, POGK, POLD1, POU3F1, POU3F3, POU4F3, POU6F1, PPFIA2, PPHLN1, PPP1R36, PPP1R3G, PPP3R2,
PRDM1, PRDM8, PRKG1, PRKG2, PRLR, PROK2, PROM2, PRR9, PRRG4, PRSS22, PRSS8, PSORS1C2, PTCHD1, PTCHD4, PTGER4, PTPN18, QSER1, RAB19, RASGRP1, RASGRP4, RASSF6, RBM46, REM2, RFT1, RGS2,
RIMS4, RIPK4, RNF152, RNF180, RRAGB, SALL2, SAXO1, SCG3, SEMA6A, SESTD1, SFRP4, SGK3, SH2D1A, SLC16A11, SLC19A3, SLC1A3, SLC23A2, SLC25A27, SLC27A2, SLC28A3, SLC30A10, SLC35D3, SLC35F1, SLC39A8, SLC44A2,
SLC5A7, SLC6A15, SLC6A7, SLC7A3, SLC9A2, SLF1, SLITRK3, SLTM, SNCA, SNHG14, SOX4, SPAG6, SPIB, SPMIP4, SPO11, SPON1, SPRN, ST8SIA3, STARD6, STK26, STK32A, STMN4, STOX2, STX3, SULT1B1,
SULT1C2, SVIP, SYT11, SYT4, TAC4, TBC1D4, TBC1D8B, TBX22, TDRD6, TENT5D, TEX26, TGFB1, TICAM2, TIPE3, TMEM100, TMEM213, TMEM52, TMEM54, TOX3, TRANK1, TRH, TRPC3, TSPAN5, TSPAN7, TSPAN8,
TSPOAP1, TXLNB, TXN, UNC79, UPK2, UPK3BL1, USH1C, USP28, VIL1, VWA2, VWDE, WDSUB1, WNT16, WNT5A, XDH, XKR4, ZBTB33, ZCCHC12, ZDHHC19, ZFP36L2, ZHX1, ZIC2, ZIC5, ZIM2, ZNF786,
ZP2

Gene list: mRNA_RXRA_19796622
Study: PMID:19796622
